microRNA: rno-miR-3065-3p
Species: Rattus norvegicus
Database: miRDB v6.0
Method: targets predicted by MirTarget, scored from 50 to 100; a score above 80 is most likely real

Predicted targets, score 80 to 90 (44):
- Osbp (oxysterol binding protein)
- Tspan14 (tetraspanin 14)
- Prr3 (proline rich 3)
- Echdc2 (enoyl CoA hydratase domain containing 2)
- Plcd3 (phospholipase C, delta 3)
- Fam168b (family with sequence similarity 168, member B)
- Ephb3 (Eph receptor B3)
- Tnfaip1 (TNF alpha induced protein 1)
- Epha1 (Eph receptor A1)
- Tsc22d3 (TSC22 domain family, member 3)
- Fam20b (FAM20B, glycosaminoglycan xylosylkinase)
- Mtpn (myotrophin)
- Gpc2 (glypican 2)
- Kdm2a (lysine demethylase 2A)
- Dnajb11 (DnaJ heat shock protein family (Hsp40) member B11)
- Gphn (gephyrin)
- Itm2a (integral membrane protein 2A)
- Nsun4 (NOP2/Sun RNA methyltransferase 4)
- Zim1 (zinc finger, imprinted 1)
- Plppr4 (phospholipid phosphatase related 4)
- Bicd1 (BICD cargo adaptor 1)
- Pank1 (pantothenate kinase 1)
- Dram2-ps1 (DNA damage regulated autophagy modulator 2, pseudogene 1)
- Asb3 (ankyrin repeat and SOCS box-containing 3)
- Bfar (bifunctional apoptosis regulator)
- Abhd2 (abhydrolase domain containing 2, acylglycerol lipase)
- Zbtb10 (zinc finger and BTB domain containing 10)
- Dnajc11 (DnaJ heat shock protein family (Hsp40) member C11)
- Col11a1 (collagen type XI alpha 1 chain)
- Retreg3 (reticulophagy regulator family member 3)
- Spock3 (SPARC/osteonectin, cwcv and kazal like domains proteoglycan 3)
- Dot1l (DOT1 like histone lysine methyltransferase)
- Tnrc18 (trinucleotide repeat containing 18)
- Uqcrq (ubiquinol-cytochrome c reductase, complex III subunit VII)
- Garre1 (granule associated Rac and RHOG effector 1)
- Arvcf (ARVCF, delta catenin family member)
- Lasp1 (LIM and SH3 protein 1)
- R3hdm1 (R3H domain containing 1)
- Psme4 (proteasome activator subunit 4)
- Ppard (peroxisome proliferator-activated receptor delta)
- Ash2l (ASH2 like histone lysine methyltransferase complex subunit)
- Vamp3 (vesicle-associated membrane protein 3)
- Ing4 (inhibitor of growth family, member 4)
- Siae (sialic acid acetylesterase)

Predicted targets, score 90 to 100 (30):
- Adamts15 (ADAM metallopeptidase with thrombospondin type 1 motif, 15)
- Ankrd49 (ankyrin repeat domain 49)
- Apaf1 (apoptotic peptidase activating factor 1)
- Blmh (bleomycin hydrolase)
- C8h11orf87 (similar to human chromosome 11 open reading frame 87)
- Ccna2 (cyclin A2)
- Col5a3 (collagen type V alpha 3 chain)
- Col7a1 (collagen type VII alpha 1 chain)
- Ctns (cystinosin, lysosomal cystine transporter)
- Dbt (dihydrolipoamide branched chain transacylase E2)
- Dio2 (iodothyronine deiodinase 2)
- Enpp2 (ectonucleotide pyrophosphatase/phosphodiesterase 2)
- Fam135a (family with sequence similarity 135, member A)
- Fam168a (family with sequence similarity 168, member A)
- Fam184b (family with sequence similarity 184, member B)
- Hmgcs1 (3-hydroxy-3-methylglutaryl-CoA synthase 1)
- Hnf4g (hepatocyte nuclear factor 4, gamma)
- Hps4 (HPS4, biogenesis of lysosomal organelles complex 3 subunit 2)
- Il1rapl2 (interleukin 1 receptor accessory protein-like 2)
- Naa40 (N(alpha)-acetyltransferase 40, NatD catalytic subunit)
- Nfatc3 (nuclear factor of activated T-cells 3)
- Ppp1r3d (protein phosphatase 1, regulatory subunit 3D)
- Ric8a (RIC8 guanine nucleotide exchange factor A)
- Sidt1 (SID1 transmembrane family, member 1)
- Slc27a4 (solute carrier family 27 member 4)
- Smpd3 (sphingomyelin phosphodiesterase 3)
- Spats2l (spermatogenesis associated, serine-rich 2-like)
- Tmem169 (transmembrane protein 169)
- Ulk1 (unc-51 like autophagy activating kinase 1)
- Xkr6 (XK related 6)
